GO term: acetyl-CoA carboxylase activity
Species: Rattus norvegicus
Database: Gene Ontology annotations
Description: Catalysis of the reaction: ATP + acetyl-CoA + HCO3- = ADP + phosphate + malonyl-CoA.
Identifier: GO:0003989
Parent terms: is a CoA carboxylase activity
Aspect: molecular function
Evidence codes: IBA biological aspect of ancestor; IDA direct assay; IEA electronic annotation; ISO sequence orthology; ISS sequence or structural similarity

Genes annotated directly (2):
- Acaca (acetyl-CoA carboxylase alpha): enables, IDA PMID:11735100; IDA PMID:21569266; IEA; ISS; 2 more
- Acacb (acetyl-CoA carboxylase beta): enables, IEA; ISO
